PD231286
Homo sapiens, Probes & Drugs

Targets (9):
- HSD17B10 (hydroxysteroid 17-beta dehydrogenase 10): biochemical pActivity 4.5
- LEF: biochemical pActivity 4.9
- RORC (RAR related orphan receptor C): biochemical pActivity 4.45
- KDM4E (lysine demethylase 4E): biochemical pActivity 4.65
- IMPA1 (inositol monophosphatase 1): biochemical pActivity 4.65
- HPGD (15-hydroxyprostaglandin dehydrogenase): biochemical pActivity 4.6
- TSHR (thyroid stimulating hormone receptor): biochemical pActivity 5.0
- ALDH1A1 (aldehyde dehydrogenase 1 family member A1): biochemical pActivity 4.4
- TAAR1 (trace amine associated receptor 1): cellular pActivity 5.4
